HP_FREEZING_OF_GAIT
Homo sapiens, MSigDB 2026.2.Hs, Human Phenotype Ontology

Freezing of gait. Freezing of gait is defined as a brief, episodic absence or marked reduction of forward progression of the feet despite the intention to walk. [PMID:23625316, PMID:27770207]

Exact source: HP:0031825

Members (6):
- MAPT (microtubule associated protein tau)
- PTRHD1 (peptidyl-tRNA hydrolase domain containing 1)
- RAB3A (RAB3A, member RAS oncogene family)
- RAB32 (RAB32, member RAS oncogene family)
- NR4A2 (nuclear receptor subfamily 4 group A member 2)
- VPS13C (vacuolar protein sorting 13 homolog C)
